# axitinib pharmacodynamics pathway

Organism: Rattus norvegicus
Source: Rat Genome Database Pathway Ontology annotations
Evidence codes: ISO sequence orthology

The pathway of axitinib-target interaction and of the biochemical or physiological responses to drug. Axitinib is a receptor tyrosine kinase inhibitor used in the treatment of renal cell carcinoma as well as other tumors. Axitinib is a selective second generation inhibitor of vascular endothelial growth factor receptors 1, 2 and 3. Genetic variations can cause differences in the response of the organism to the drug.

Genes annotated directly (3):
- Flt1 (Fms related receptor tyrosine kinase 1): ISO PMID:22170007
- Flt4 (Fms related receptor tyrosine kinase 4): ISO PMID:22170007
- Kdr (kinase insert domain receptor): ISO PMID:22170007

Identifier: PW:0001125
Parent terms: is a axitinib drug pathway
